NFE2L1 (NFE2 like bZIP transcription factor 1)
Homo sapiens, ChEA3 tissue library, colon

Content: genes co-expressed with the factor in samples of this tissue

Co-expressed genes (300):
ECE1, GNB1, APLP2, FAM171A1, MYO1C, SYNPO, LRP5, CYB5R3, ZFAND3, MEGF8, RAB11FIP5, TBC1D9B, TNFAIP1, SELENON, WDR1, CDC42BPB, CLSTN1, HYOU1, ADD1, AP3D1, SHC1, DOCK6, ZDHHC5, WASF2, GPR107,
DAG1, FLII, NDST1, ISY1-RAB43, EPAS1, TMEM50A, PIP5K1C, P4HB, ANKRD52, SDC3, EXOC7, PITPNA, RPS6KA2, PLD2, MAP4, HSPG2, TSPAN18, ITGA3, ERGIC1, KIF1C, TXNDC5, GPRC5B, GRB10, UBE2Z, SNX33,
PLXND1, ATXN1L, PLXNA2, TGFBR2, BAG6, MYCT1, AGPAT3, PEAR1, PODXL, KDR, EFEMP1, COL4A2, PDE2A, SREBF2, SEPTIN8, ESM1, ZC3H7B, BCAR1, PTPRF, TM4SF18, NTN4, MYH10, GANAB, DAB2IP, BMP6,
ACVRL1, TIE1, DCAF7, SEC61A1, TMEM94, CRIM1, PLSCR4, CDH5, GIPC3, FLT4, CTDSP2, ERG, MBTPS1, RPL13AP5, TBX1, SDF4, FBXL7, ROBO4, PTGFRN, TIMP2, PIEZO2, SLC30A3, ECSCR, GJA1, HOXD4,
COL4A1, SMG6, CTSZ, KCTD12, AP2A2, TDRD10, ZDHHC14, RGP1, C1orf115, RAB5C, PECAM1, ARHGAP17, ACVR1B, ANGPT2, CNOT12, ARRB1, NID1, DUSP3, AFAP1L1, TRAF7, GNA12, DVL3, LAMB2, PDGFB, SHROOM2,
PGAP6, ABCA4, GBF1, TEAD2, LAMP1, ATN1, CNN3, B4GALT5, FGD5, CALR, ATP2A2, CASP12, A4GALT, ZNF521, KLHL4, CPNE2, P4HA3, AC112198.1, MT-CO1, IL6ST, DOCK9, CTNNA1, PLBD2, ATRN, HNRNPUL2,
QRFPR, FKBP1A, HCRTR1, TBC1D20, TMEM235, ADIPOR2, HOXD9, JOSD1, EFNB2, NOMO1, SEMA3G, ASAP2, TGOLN2, SLC9A1, MYZAP, PRKACA, SLC22A23, HERC2P2, RAB5B, KCTD10, SEC24C, CAPN1, GLYR1, TRAK1, RELN,
PXDC1, MINK1, PHF2, GALNT1, CD151, ALDH1A1, VAT1, CARD10, OR1L8, RP11-599J14.2, MLLT1, LRRC8A, THSD1, CAPN2, SIK2, ELF4, OSBP, C6orf89, RP11-203M5.6, FZD4, MYH9, PDIA5, ATXN7L3, UNC5B, PLXNB2,
MMRN1, PITPNM2, LASP1, MYLK2, LAMB1, GTPBP2, PCDH1, CCDC188, FTH1P15, PSKH1, HSPA5, LAMA4, MARVELD1, ENG, SLC25A23, RALA, TCF7L1, VWFP1, BACE2, ARHGEF11, BCR, UBE3B, GNA11, SESN2, SH3GL1,
RAB1A, CNTNAP1, RHOJ, ABLIM3, MRPL50P2, CDK2AP2P2, DIPK2B, PDPN, GNG11, LDB2, MT-ND4, IGSF3, CD34, AC255361.1, MMP15, RAB11FIP3, FURIN, CDH13, IL13RA1, AC073621.2, MFN2, THRA, PCDH12, RETREG2, NUDT16,
BCL2L2, RP11-435F17.3, PXDN, NRG3, RP11-1012A1.7, VWF, SUPT6H, SURF4, EPHB4, PPP2CB, ITPR3, ILRUN, ACTR1A, NDRG4, TTYH3, ANKRD1, SRCAP, MT-ND5, PRRC2A, NRP2, MGAT4B, TLE1, GALNT2, BOK, OPN1LW,
YWHAH, SULF2, GALNT10, TEK, SNX9, CCNY, CHMP3, ALPK3, SEC16A, BRPF3, STRN4, GLRB, CUL7, THBS1, TBC1D22B, SEC14L1, ARMCX2, HMGN2P15, THSD4, PRCP, ARHGDIA, ATG9A, TM9SF4, DYNC1I2, PCDHGB7
